# GDP-L-fucose metabolic process

Organism: Drosophila melanogaster
Source: Gene Ontology annotations
Aspect: biological process
Evidence codes: ISS sequence or structural similarity

The chemical reactions and pathways involving GDP-L-fucose, a substance composed of L-fucose in glycosidic linkage with guanosine diphosphate.

Genes annotated directly (1):
- FucT6 (alpha1,6-fucosyltransferase): involved in, ISS

Further genes annotated to more specific terms (2):
- Gmer (GDP-4-keto-6-deoxy-D-mannose 3,5-epimerase/4-reductase)
- Gmd (GDP-mannose 4,6-dehydratase)

Identifier: GO:0046368
Synonyms: GDP-L-fucose metabolism
Parent terms: is a nucleotide-sugar metabolic process
Child terms with annotated genes: GDP-L-fucose biosynthetic process (2)
